Organism: Homo sapiens
Source: Harmonizome dataset TISSUES Text-mining Tissue Protein Expression Evidence Scores
Set type: tissue
Association: protein-tissue associations from automated text-mining of biomedical literature
Measurement: association by text-mining

Genes (1644):
ESR1, TP53, ERBB2, CASP3, AKT1, ABCB1, BAX, EGFR, CCND1, CDH1, ANXA5, CDKN1A, PARP1, CASP8, CASP9, BIRC5, JUN, PGR, CDK2, BCL2L1, TNFSF10, MMP9, TOP1, CCNB1, MMP2,
ABCG2, ESR2, SRC, HDAC9, HRAS, CDK1, CALCOCO2, PTGS2, TNF, CD44, MTOR, CDK4, IGF1R, ERBB3, IGF1, TYMS, AHR, CASP7, CYP1A1, MUC1, STAT3, HSP90AA1, NFKBIA, FN1, H2AX,
OCLN, PLAU, BCL2, SI, XIAP, TJP1, AKR1B1, ABCC3, FOS, RAC1, CHEK1, PTEN, HIF1A, CFTR, RAC3, KRAS, CTSD, TF, HNRNPC, VEGFA, TGFB1, PCNA, CXCL8, HSPA4, BRCA1,
HNRNPDL, H3-3B, H3-3A, CDC25C, IGHV3-30, H3-7, GSTA1, HDAC1, CDC42, NRAS, PRKDC, SP1, PLK1, CYP1B1, MDM2, GSTA2, GSTA4, GSTA3, CD24, VDR, IL1B, MUC2, BECN1, ATM, ZHX2,
ATP2C1, HNF4A, TERT, DIABLO, MAPK8, ABCC1, TFRC, CA9, CDKN2A, TFF1, AURKB, EIF2AK3, CDKN1B, DNMT1, SMAD4, ALPG, ALPL, ALPP, MMP7, ALB, INS, AIFM1, FASLG, PCSK9, MAPK3,
BUB1B, PPARG, SRSF1, NUCLEOLIN, STAT1, GLB1, GJA1, CLDN1, BCL2L11, MYC, AR, CLDN7, GSTP1, DNAH8, NR3C1, ABCC2, RNASEH2A, PTPA, ZEB1, LGALS4, NR1I2, RB1, ODC1, CAT, CDK6,
XPO1, TSPO, CAV1, TXN, EPCAM, CDC25A, DNMT3B, CDX2, SOD2, NQO1, RPS6KB1, PXN, FADD, CSN1S1, MIR21, CYP3A4, ERBB4, FURIN, GPER1, FTH1, MAPK14, DNTT, CDH2, RAD51, PPIG,
CXCL12, BIRC2, MCRIP2, F2, CLDN4, SLC15A1, IFNA1, IL6, MRPS7, PROM1, CDC25B, CXCR4, CA7, GTF3C1, SEBOX, BDP1, ICAM1, GAPDH, FTL, MAP4, CREB1, FASN, H4C13, H4C16, IGFBP3,
HNF1A, YY1, DHFR, MET, ACTB, ACTG1, NPM1, H4C3, H4C2, H4C1, H4C6, H4C5, H4C4, H4C12, H4C11, H4C9, H4C8, H4C15, H4C14, PRDX5, GADD45A, MMP14, SRSF2, NME1-NME2, PAK1,
MUC5B, CALM1, NFIC, CALM3, CALM2, EIF3A, ELAVL1, EIF4G1, NME2, BIRC3, DPP4, TNFRSF1A, RELA, CTNNB1, AREG, CD55, CEACAM6, EIF2S1, GREB1, DECR1, CEACAM1, SMAD2, CSK, NFIX, EIF4EBP1,
LOX, PLG, HSF1, KRT8, EIF4E, TYMP, PTPN11, GTF2B, HNRNPA1, IRS1, TNFRSF10B, PABPC1, TIMP2, MMP1, COIL, TIMP1, BRCA2, ETS1, CDC20, FLT1, NPC1L1, EGR1, ALPI, EEA1, PTBP1,
PTPN12, ITGA2, PRKN, APOB, CRYZ, CARD17P, CASP6, CDK9, KRT18, CASP2, GPX1, FOXM1, SKP2, ARSH, JAK2, NFIA, MLH1, MUC4, CTTN, NFIB, CD4, TOP3A, FGF2, TFF3, RNASE1,
GJB2, XRCC6, SLC35A2, SMAD3, ARF6, AKT2, GRB2, TAT, IRF1, HDAC3, TOB1, NUMA1, WEE1, KDR, NTS, CCN5, CENPC, MAP1LC3B, S100A4, HEATR6, UGT1A1, IKBKB, APAF1, EIF4B, GSK3B,
PHB2, HDAC6, CENPE, IL2, H2AC20, RNASEL, H2AC18, H2AC19, HSPA8, CHKA, DDIT3, STK11, REL, EZR, PTPRD, CCND3, MCM3, ETV4, UGT1A6, NOTCH1, PDCD4, SYNE1, PTHLH, SELE, BUB1,
CDK7, SRF, FOXA1, RARS1, MSH2, GPX4, VIP, IGF2, CEACAM5, TUBA1A, SIRT1, ERCC1, SLC2A1, HMOX1, RPS6, LTF, MAP2, BSG, PIGR, ATG5, ENDOG, PKN1, CTSB, IGFBP2, VEGFC,
DDB2, CCL20, CREBBP, MCM7, NUP153, GAST, TXNRD1, INSR, PML, FBLL1, AXIN1, DDX19B, BIK, YBX1, MMP10, HDAC2, RALA, GPX5, PIK3CA, ANXA2, SLC46A1, MVP, PTPN13, MAPT, NR1H4,
TGOLN2, RHOB, BRMS1, LIG1, HBEGF, LAMP1, ALOX5, SLC11A2, THBS1, BRMS1L, XPA, C19orf48P, GJC1, TNS1, RARB, HSD17B1, ESRRA, PELP1, CUL1, RHAG, MYLK, PTPN3, SPHK1, UGT1A9, AK6,
SFN, CTNND1, LCT, SLC16A1, GOLGA4, USF1, SST, DIRAS3, FOLR1, TLR4, XBP1, TBP, MIR221, CALR, CSNK2A1, TGFB2, JAK1, GLI1, UGCG, DNASE1, LPA, PPARA, FGF1, H2BC9, ERVW-1,
H2BC5, CBL, UPF1, F2RL1, H2BC7, H2BC4, GDF15, H2AC17, SLCO2B1, NCOA1, H2AZ2, MGAT5, H2BC1, H2AC11, IQGAP1, NDRG1, B3GAT2, LGALS7, MAPK1, STS, LGALS3, BBC3, MACROH2A1, POLI, HMGA1,
H2AC8, H2AC4, GSTM2, KIF11, H2BC26, H2BC18, MX1, HSD17B1P1, VCL, H2AC14, H2AC7, CDX1, H2AC12, RCC1, H2AJ, DDB1, TFAP2A, MACROH2A2, SLC36A1, CYP1A2, UGT1A10, ATF6, MCM4, NHERF1, H2AB1,
H2AB2, CCL2, IFNB1, ZBTB10, ABCC4, MGAM, P4HB, OR2AG1, KLF4, NTSR1, HGF, SNAI1, GRB7, CCN1, PBK, FOSL1, SULT1A1, CANX, LEP, GRP, PRIM1, HLA-A, SNRNP70, IL1A, PRDX1,
ID1, APC, ATF3, HSP90B1, CCKBR, TLR5, UGT1A8, F3, AGO2, M6PR, LIG4, BNIP3, HBA1, RPP38, PPP1R10, PLEK, CASP10, ATF4, CCNE1, JUP, PDZD4, SMUG1, NOX1, RPA2, SLC5A5,
ILK, RPA1, HBA2, PVR, TGFBR2, DICER1, CENPF, HNF1B, ZW10, CD46, HMGA2, BMI1, UBTF, NBPF10, GSN, TLR2, TFF2, MRE11, CARM1, LMNA, ATG7, PCSK7, STAT5B, NCOR1, BIRC7,
KAT2B, CASP4, ERCC5, FBXO17, ABCA1, BCAR3, ANPEP, SLCO1B3, JUND, TSG101, CLDN3, CTRL, NFE2L2, EMD, HSPD1, MMP11, TAF2, RFC2, CCNA2, TWIST1, PHB1, ITGB1, MIR10B, STX2, PLD2,
TBX1, ENO1, KAT5, DACH1, RNPS1, ATR, SULT1E1, MGMT, E2F1, DEFB4A, IGFBP5, MTTP, RASSF1, RARA, MAPK9, HPGDS, SLC25A26, SREBF2, PI3, APOA1, SQSTM1, SERPINB1, UGT1A5, SARS1, UNG,
ARF1, UGT1A4, TCF3, HNRNPM, KRT19, TGM2, SLC2A2, SDC2, FSCN1, TAP1, COPS5, MAP3K5, RPS6KA1, MYO5B, MIR17, PKM, WNT5A, MTDH, FGFR2, UGT1A3, RACK1, ST6GAL1, LEF1, RAN, KPNA2,
HNRNPK, CLSPN, XPC, PPP2CA, CSF2, MMUT, NF1, SDC1, ANK1, EIF2AK2, PRKD1, ELANE, HK2, WNT3A, SRPK1, ANG, BCKDHB, TRADD, BAG1, USF2, CDC6, SLCO1B1, UBE2H, DNM2, PGRMC1,
CCNT1, RAB5A, RET, COL18A1, AHRR, PSMC6, SAT1, TNFRSF10A, PEX6, LIG3, LGALS1, UGT1A7, TAF8, MBTPS1, IGF2R, SLC10A2, PCBP2, CXADR, EEF2, HPSE, MCM2, STX1A, SPP1, CSE1L, ZEB2,
EPHA2, BBOX1, PUF60, CTSS, CBX5, MMP3, MIR145, PTPN1, NHERF2, HEXIM1, GPX2, DCK, SERPINE1, EPS15, CBS, SMARCA4, CTCF, MSN, HSPB1, CFLAR, DNMT3A, CDC7, RXRA, LPAR2, TGFBR1,
B4GALT6, CD82, SKP1, CENPB, CXCL1, PFKFB3, MUC3A, ADCY2, OGT, SLC29A1, CXCL10, WWOX, ENOX2, GNRH1, UPRT, SMPD3, PARG, TFAM, RTCA, SULF1, PLEKHB1, OGG1, HMGCR, PTGER4, NANOG,
TOP2B, AKR1C2, TYRO3, RAD17, CD79A, PDCL2, TCN2, ATF2, PTK6, PTTG1, HSD17B6, UBE3A, CCNA1, LIMK1, MYCBP, GKN1, KEAP1, NDRG2, NDC80, MUC6, PRMT1, STAT6, CD86, IL32, DUT,
CA2, RGS19, ST8SIA2, RAD50, ARHGEF1, MKI67, RFC3, RDX, HLA-B, NEK2, PPP1R1C, DNAJB1, CCNE2, NONO, MAP2K1, RAD9A, DCTN1, EZH2, EEF1A1, KHDRBS1, FGF7, PRL, SOX2, TXNL1, IL4,
PLCG1, TFB2M, RUNX3, HELB, DKK1, SUMO2, SNAI2, DROSHA, DAXX, ERN1, THEMIS2, MMP13, ANXA1, MIR22, CD59, GRPR, AKR1C1, POLRMT, SUMO3, PTGS1, BCAR1, ST3GAL3, SET, DPYD, RAC2,
SCARB1, TMX2, PCSK6, MIR222, DNAJA1, HNRNPD, PFN1, F11R, STMN1, MTERF1, NUP107, RPP30, RNGTT, HEPH, TRPV6, GNRHR, AURKA, HSD17B2, DYRK1B, TKTL1, TRAF3, HFE, PPP1R12A, HMGB2, CCNG2,
GZMB, PLA2G1B, SLC6A6, BAK1, POLDIP3, MFN2, UBE2S, BCL2L12, RFC5, NFKBIB, HAS3, XAF1, MACROD1, SLC1A5, PEPD, MTA1, PLEKHG6, RECQL, FUT3, HDAC8, SLC26A3, CDK8, FGFR1, ARNT, MAP7,
RNASEH1, SLC39A4, KLK10, CIITA, NCBP2, ST14, CRYGC, PGK1, SNX1, RBP2, HNRNPA2B1, BUB3, MAPKAPK2, VCP, NR1I3, TRIM25, RAD23B, S100G, XRCC1, RIPK1, IFNA2, MTF1, PRLR, SLBP, ST3GAL4,
CDT1, CCNC, CFAP20, ZNF143, CCND2, CCR5, MT2A, DAP, ENPP7, GATA6, MAP2K4, AKT3, CDA, CIB1, G6PD, WWP1, MAP3K20, LDLR, SLC22A1, PLAT, POR, TIAM1, LCK, GART, MYBL2,
TK1, LMNB1, RBBP4, BNIP3L, NRP1, RFC4, VASP, NOTCH4, GJA8, DAB2, ARHGAP1, GSR, GIPC1, SLC5A6, CDH11, CAST, HIC1, PPP1R15A, PSPC1, HMGB1, PRF1, KHSRP, PRMT5, S100P, PPIA,
FANCF, SPHK2, HNMT, MFGE8, NCOA2, TWNK, ETS2, RPSA, NDUFC2, ST3GAL1, SGK1, BAG3, ANXA4, RTN4R, WNT1, SNCG, MAP2K3, TFB1M, LGR5, ADAM17, FANCD2, UPP1, CETN2, KCNN4, ABCF2,
SDC4, LY96, PTK2, SSTR2, E2F4, CHMP4A, ZNF217, FKBP4, RPTOR, TPI1, INCENP, NCOA3, EBAG9, SRSF3, TOP2A, AFP, FPGS, FOLR2, CCNH, TLR3, MIR203A, PCCA, MYB, TP53AIP1, LAP3,
ALDH3A1, UBE2K, GKN2, JAK3, RAB6A, SNORA29, MARVELD2, EEF1A2, HNRNPL, GUSB, STN1, TNC, RELB, HCFC1, CILK1, HAMP, NR0B2, NTHL1, CAPRIN1, CYP24A1, ERP29, ROCK1, ITGB4, SCX, TENT4A,
SOCS3, MSH6, LYZ, CDCP1, RAD51C, CPSF1, KDM1A, CCR4, STAT2, CASR, HMGB3, TPM1, GLI2, BTG2, PLSCR3, MX2, CSNK2B, SATB1, GRN, TJP2, RPP14, CYBRD1, CDSN, HLA-DMA, MSLN,
PPP1CA, CD34, CPSF3, SAFB, KLF5, LDHA, CIP2A, NEDD9, PKD1P6, P2RY2, RPN1, THRA, SHBG, POU2F1, ZNF703, MAP2K2, STARD13, TYR, IRS2, AP1M2, HRH1, APOC3, RANBP1, SSB, GTF2F1,
SLC25A6, CCNB2, MIR26B, TPT1, TDG, TJP3, NUP98, ACP3, CAMKK2, SMARCA2, PPM1D, CXCR2, RAB25, ENPP2, WRN, CA4, SRSF5, PRMT2, LTBR, IGFBP6, LMAN1, FYN, SLC25A16, MYLK3, RAP1A,
GRIP1, MYD88, UHRF1, MCM5, XRCC4, ABCB4, HBE1, EFNA1, RAD21, TPM2, RAB1B, SELENOS, HAS2, ATIC, TPD52, SLC29A2, ADAM10, RFC1, IGFBP4, CYP27B1, CD80, NECTIN1, PEBP1, HDAC4, CCN2,
CHPF, AP2M1, XRN1, FHL2, ZC3HC1, IL17C, ABCC5, LYN, VCAM1, IGFBP7, SMPD1, PAOX, PDZK1, GLO1, KLF10, ERCC2, SPINT1, NOXA1, CTSL, LAMTOR5, TICAM2, ADA, ARF3, LGALS3BP, DCTN2,
HSPA5, CDC37, FOXO1, ARHGAP18, IDO1, MIR210, RAB22A, NUF2, TNFRSF6B, SLCO1A2, RPS6KA5, ATXN1, MAP3K11, NUP214, BANF1, RNASET2, SREBF1, HPD, RBBP8, TOLLIP, SHMT1, CYP26A1, SHH, SIAH1, TRPM7,
S100A7, CYP2D7, EIF5A, MAZ, PKD1, MTAP, TAB1, PRDX6, GJB1, KLK6, TRIM24, SLC40A1, UCK2, RAB21, NR2F2, RPP25, GNRH2, RAB8A, RAB11FIP1, CD63, SFPQ, CRYAB, ST13, U2AF2, LETM1,
PPARD, GSTM1, DNAJC6, SERPINB5, LEPR, SOCS2, YPEL3, CYP2D6, STC1, IL24, NHERF4, HOXB7, XRCC3, MUC17, RNF115, ZWINT, APOA4, SFRP1, DBF4, ALOX12, BARD1, TERF1, HBB, JAG1, LAMP2,
MIR19A, DCP2, NRIP1, SLC19A3, PAIP2, CRK, PLK2, ING1, TGM1, BMP6, STAT5A, FABP6, CYB5D2, YWHAE, MUC16, MIS12, HTRA2, LMNB2, DDX47, TEN1, PNPT1, TXNIP, MIR183, UBE2D2, SLC19A2,
TOX, FLOT1, TAGLN, PDCD5, STX3, GMNN, CMTM1, RNH1, STC2, CBR3, MIR214, PKLR, SLC6A4, AXIN2, LBR, GJA4, CLDN6, CHAF1A, MMP17, POP4, TMCC1, HSP90AB1, AKR1C3, GORASP2, AGR2,
SH2D3A, RRM2, PSMC5, SRPRB, CD9, RPP40, STK3, COMT, TNFRSF11B, PTMS, LALBA, NBPF15, ZNF10, CD40, FGF4, CDKN1C, NFYA, TACC3, KLK3, CEL, GTF3A, SP100, MIER1, HSF2, FEN1,
MT1X, MAGOH, BTC, ARHGDIA, DES, SAR1A, RASA1, MICU1, SULF2, NGDN, SLC16A4, ARHGAP35, SDHAF2, RAB34, SMPD2, TYK2, OGFR, ROCK1P1, DCTPP1, DDX6, MICA, RAE1, HSPA9, YWHAB, RECK,
CDC45, ASGR1, GUCY2C, TPX2, SULT1C3, RANBP2, TNIK, TOMM20, RRM1, NRG1, YES1, CDK5, TFAP2C, HDGF, MCRS1, CCDC88A, WNT2, FHIT, SP6, BST2, SLC31A1, CLCA2, MIR146A, SULT1A4, FCHO2,
FUT6, PCBP1, IGFBP1, MECOM, IRF3, HMGN2, NIN, HK1, MAGOHB, CRABP2, CPSF6, CFL1, MFN1, TNFAIP3, GABPB1, GOLIM4, GLRX, DNASE1L3, MST1, PMS2, PRPF18, GJB3, CTBP1, MARS1, ARID1A,
TXN2, REV1, EPHB4, EHD1, TAF1L, PSEN2, KLK7, SLC16A3, WNT2B, LMO7, NOS2, NME1, SLC2A5, HPGD, POU2F2, RAP2B, SMARCA5, DDR1, PRMT6, GADD45B, RFX1, L1CAM, MED19, NKX2-1, RPS26,
HNRNPF, GJA5, MIF, SEPTIN9, YBX3, NCAM1, METTL1, SGO1, HSD11B2, UCK1, TRRAP, BAG4, MIR31, RPL5, TNFRSF1B, BCAP31, FABP2, UBR5, ASGR2, UCKL1, HPRT1, RBMS1, UGT2B7, CNTLN, SULT2A1,
PRDX3, MTA3, PDGFB, MTRF1L, ATG2A, CADM1, ANGPTL4, DKK3, RUFY3, NFE2, ITGA5, EIF2S2, GSTT2, VDAC1, VPS28, CHMP6, GJA3, ARID4A, FUT5, TRAF1, ASPSCR1, VPS4B, POLD1, PLK3, HGS,
TP53INP1, HBG2, ILF3, CLASP2, PIN1, CLU, RPL29, B4GALT1, RAB6C, ERAL1, ATG12, ELF3, ZNF79, GSTT2B, IRF9, STK26, INO80B, CYP2B6, DHX36, SMN2, RAB31, VAV2, CLCA1, TOPORS, NPR1,
LCN2, PLS1, XRCC5, PFKFB4, CDKL3, DOCK1, PRNP, NUP62, PEBP4, MARVELD3, TGFBI, SERGEF, RIN1, UBE2C, KISS1, SLC44A1, NASP, NFKB2, TOMM7, ZNF224, B2M, CPB1, SLC9A1, C21orf58, CDH17,
SLCO4A1, TCF7L2, ACER2, SFRP2, ACO1, CERS6, AKAP8, AURKC, RRAS, SSBP1, RO60, STRAP, GLS, H1-1, KRT20, CAMK2G, CCL5, CTSC, KDM3A, TOPBP1, MTHFS, GOLPH3, AUNIP, ORAI1, RUVBL2,
GOLGA3, NOP53, GSTM3, CNR1, MTPAP, SMAD7, NT5E, CALCA, ST6GALNAC1, TLR9, AQP3, PLA2G4A, NOD2, SLC2A12, CEBPB, PIP4K2B, MT1G, FBXW7, SENP1, NAT1, HNRNPUL1, SLC30A5, MAPK11, TRIM31, MYL9,
STX5, ECT2, SLCO2A1, SESN1, CAPG, IFNGR1, PTGES, SUPT5H, CLIC1, CLIP1, CCNDBP1, HABP4, NEDD4, SP3, CAV2, GPR162, SLC6A1, RILP, DLC1, AMFR, TRAPPC2L, PRPF19, EPOR, NFAT5, BCAS4,
APOE, GEMIN4, NOTCH3, NOAZFP, TRIM21, CEBPD, PLP2, RAB11A, ACE2, TNFRSF21, MGST1, FXYD3, ADARB1, NR2F1, HINT1, SERPINA1, NOD1, AMBP, ITGA6, SMO, FGFR4, SERPINB6, TRIM6, ITPR3, H1-5,
PDPK1, KLRK1, MECP2, SNX33, PRIMA1, AHCTF1, OAS1, BCL2L10, PTN, IL13, ANXA3, SPINK1, ARL2, TRAF6, MIR27B, IRF2, ITGA9, G3BP1, ATP7A, CDCA8, EP300, GGT1, IL11, MIRLET7B, POLH,
ING4, NGF, SLC30A1, HTT, MRPS12, LATS1, TSN, ZNF76, MARCKS, ACAP1, BMP2, S100A8, PLIN3, E2F6, CCL13, APEX1, GLS2, SRP9P1, SRP9

Set: adenocarcinoma cell line
